Organism: Homo sapiens
Source: Enrichr library Rummagene transcription factors
Set type: gene sets mined from supplementary tables of open-access papers
Resource: https://rummagene.com/

Genes (30):
GLUL, IL18R1, CPE, SEC11A, FBLN2, GNB2, CD302, SSRP1, IRF7, CNTFR, GZMA, APBB2, TPSB2, EFNA3, TPSAB1, HNRNPU, SDHC, PXN, CPT1A, ANXA1, BANK1, TMED2, DCUN1D1, SMC2, ATP6AP1,
FKBP4, OPN3, MPZL2, IL33R, UPP1

Gene list: PMC8724844-bt-30-1-98-supple2.xlsx-Hallmark pathways-CEBPB CEBPB
Study: PMC8724844
